# ELF1 (E74 like ETS transcription factor 1) (part 9 of 9)

Organism: Homo sapiens
Source: GTRD 20.06
Method: at least one ChIP-seq meta-cluster of the factor in the promoter, -1000 to +100 bp from the transcription start site

Bound genes, continued:
SUSD6, SUV39H1, SUV39H2, SUZ12, SV2A, SV2B, SV2C, SVBP, SVEP1, SVIL, SVIL-AS1, SVIP, SVOP, SVOPL, SWAP70, SWI5, SWSAP1, SWT1, SYAP1, SYBU, SYCE1, SYCE1L, SYCE2, SYCE3, SYCN,
SYCP1, SYCP2, SYDE1, SYDE2, SYF2, SYK, SYMPK, SYN1, SYN3, SYNC, SYNCRIP, SYNE1, SYNE2, SYNE3-AS1, SYNE4, SYNGAP1, SYNGR1, SYNGR2, SYNGR3, SYNGR4, SYNJ1, SYNJ2, SYNJ2BP, SYNJ2BP-COX16, SYNM,
SYNPO2, SYNPO2L, SYNRG, SYP, SYPL1, SYPL2, SYS1, SYS1-DBNDD2, SYT1, SYT11, SYT12, SYT13, SYT14, SYT15, SYT15B, SYT17, SYT2, SYT3, SYT4, SYT5, SYT6, SYT7, SYT8, SYT9-AS1, SYTL1,
SYTL2, SYTL3, SYTL4, SYVN1, SZRD1, SZT2, TAB1, TAB2, TAB3, TAC1, TACC1, TACC2, TACC3, TACO1, TACR1, TACR1-AS1, TACR2, TACSTD2, TADA1, TADA2A, TADA2B, TADA3, TAF1, TAF10, TAF11,
TAF12, TAF13, TAF15, TAF1A, TAF1A-AS1, TAF1B, TAF1C, TAF1D, TAF2, TAF3, TAF4, TAF4B, TAF5, TAF5L, TAF5LP1, TAF6, TAF6L, TAF7, TAF7L, TAF8, TAF9, TAF9B, TAFA2, TAFA4, TAFA5,
TAFAZZIN, TAGAP, TAGAP-AS1, TAGLN2, TAL1, TALDO1, TAMALIN, TAMM41, TANC1, TANC2, TANGO2, TANGO6, TANK, TAOK1, TAOK2, TAOK3, TAP1, TAP2, TAPBP, TAPBPL, TAPT1, TAPT1-AS1, TARBP1, TARBP2, TARDBP,
TARID, TARS1, TARS2, TARS3, TAS1R1, TAS1R3, TAS2R62P, TASOR, TASOR2, TASP1, TAT-AS1, TATDN1, TATDN2, TATDN3, TAX1BP1, TAX1BP1-AS1, TAX1BP3, TBATA, TBC1D1, TBC1D10A, TBC1D10B, TBC1D10C, TBC1D12, TBC1D13, TBC1D14,
TBC1D15, TBC1D16, TBC1D17, TBC1D19, TBC1D2, TBC1D20, TBC1D22A, TBC1D22B, TBC1D23, TBC1D24, TBC1D25, TBC1D29P, TBC1D2B, TBC1D30, TBC1D31, TBC1D32, TBC1D3P1, TBC1D4, TBC1D5, TBC1D8, TBC1D8-AS1, TBC1D8B, TBC1D9, TBC1D9-AS1, TBC1D9B,
TBCA, TBCB, TBCC, TBCCD1, TBCD, TBCEL, TBCK, TBILA, TBK1, TBKBP1, TBL1X, TBL1XR1, TBL2, TBL3, TBP, TBPL1, TBR1, TBX1, TBX10, TBX18, TBX18-AS1, TBX2, TBX20, TBX21, TBX22,
TBX3, TBX4, TBX6, TBXA2R, TBXAS1, TBXT, TC2N, TCAF1, TCAIM, TCAM1P, TCAP, TCEA1, TCEA2, TCEA3, TCEAL1, TCEAL4, TCEANC, TCEANC2, TCERG1, TCF12, TCF15, TCF19, TCF24, TCF25, TCF3,
TCF4, TCF7, TCF7L1, TCF7L1-IT1, TCF7L2, TCFL5, TCHHL1, TCHP, TCIM, TCIRG1, TCL1A, TCN1, TCN2, TCOF1, TCP1, TCP10L, TCP11, TCP11L1, TCP11L2, TCP1P3, TCTA, TCTN1, TCTN2, TCTN3, TDG,
TDH, TDH-AS1, TDP1, TDP2, TDRD1, TDRD10, TDRD12, TDRD3, TDRD6, TDRD6-AS1, TDRD7, TDRD9, TDRKH, TDRKH-AS1, TDRP, TEAD1, TEAD2, TEAD3, TEAD4, TEC, TECPR1, TECPR2, TECR, TEDC1, TEDC2,
TEDC2-AS1, TEF, TEFM, TEKT2, TEKT5, TEKTL1, TELO2, Telomerase-vert, TEN1, TEN1-CDK3, TENM2, TENM3, TENM4, TENM4-AS1, TENT2, TENT4A, TENT4B, TENT5A, TENT5B, TENT5C, TENT5C-DT, TENT5D, TEP1, TEPSIN, TERC,
TERF1, TERF2, TERT, TES, TESC, TESK1, TESK2, TESMIN, TESPA1, TET1, TET2, TET3, TEX10, TEX13C, TEX14, TEX19, TEX2, TEX22, TEX261, TEX264, TEX28, TEX30, TEX38, TEX41, TEX48,
TEX56P, TEX9, TF, TFAM, TFAP2A, TFAP2C, TFAP2E, TFAP2E-AS1, TFAP4, TFB1M, TFB2M, TFCP2, TFCP2L1, TFDP1, TFDP2, TFE3, TFEB, TFEC, TFF1, TFF3, TFG, TFIP11, TFIP11-DT, TFPI, TFPT,
TFR2, TFRC, TG, TGDS, TGFA, TGFB1, TGFB1I1, TGFB2, TGFB3, TGFBI, TGFBR1, TGFBR2, TGFBR3, TGFBR3L, TGFBRAP1, TGIF1, TGIF2, TGIF2-RAB5IF, TGILR, TGM2, TGM3, TGM5, TGM7, TGOLN2, TGS1,
TH, TH2LCRR, THADA, THAP1, THAP10, THAP11, THAP12, THAP12P3, THAP2, THAP3, THAP4, THAP5, THAP6, THAP7, THAP7-AS1, THAP8, THAP9, THAP9-AS1, THBD, THBS1, THBS3, THBS3-AS1, THBS4, THEM4, THEM5,
THEM6, THEMIS2, THG1L, THNSL1, THNSL2, THOC1, THOC2, THOC3, THOC5, THOC6, THOC7, THOP1, THPO, THRA, THRAP3, THRAP3P1, THRB, THSD1, THSD4, THSD7B, THTPA, THUMPD1, THUMPD2, THUMPD3, THUMPD3-AS1,
THY1, THYN1, TIA1, TIAL1, TIAM1, TIAM2, TICAM1, TICAM2, TICRR, TIE1, TIFA, TIGAR, TIGD1, TIGD2, TIGD3, TIGD4, TIGD5, TIGD6, TIGD7, TIGIT, TIMCC, TIMELESS, TIMM10, TIMM10B, TIMM13,
TIMM17A, TIMM17B, TIMM21, TIMM22, TIMM23, TIMM23B, TIMM29, TIMM44, TIMM50, TIMM8A, TIMM8B, TIMM9, TIMMDC1, TIMP1, TIMP2, TIMP3, TIMP4, TINAGL1, TINF2, TIPARP, TIPE1, TIPE2, TIPE3, TIPIN, TIPRL,
TIRAP, TIRAP-AS1, TJAP1, TJP1, TJP2, TJP3, TK1, TK2, TKFC, TKT, TLCD1, TLCD3A, TLCD3B, TLCD4, TLCD4-RWDD3, TLCD5, TLDC2, TLE1, TLE2, TLE3, TLE4, TLE5, TLE6, TLK1, TLK2,
TLL1, TLL2, TLN1, TLN2, TLNRD1, TLR1, TLR3, TLR4, TLR5, TLR6, TLR9, TLX1, TLX1NB, TLX2, TM2D1, TM2D2, TM2D3, TM4SF1, TM4SF1-AS1, TM4SF19, TM4SF19-AS1, TM4SF4, TM4SF5, TM6SF1, TM6SF2,
TM7SF2, TM7SF3, TM9SF1, TM9SF2, TM9SF3, TM9SF4, TMA16, TMA7, TMA7B, TMBIM1, TMBIM4, TMBIM6, TMC1, TMC4, TMC5, TMC5-AS1, TMC6, TMC7, TMC8, TMCC1, TMCC1-DT, TMCC2, TMCC3, TMCO1, TMCO4,
TMCO6, TMED1, TMED10, TMED2, TMED3, TMED4, TMED5, TMED7, TMED7-TICAM2, TMED8, TMED9, TMEFF1, TMEM100, TMEM101, TMEM102, TMEM105, TMEM106A, TMEM106B, TMEM106C, TMEM107, TMEM108, TMEM109, TMEM109-DT, TMEM11, TMEM11-DT,
TMEM114, TMEM115, TMEM116, TMEM117, TMEM120A, TMEM120B, TMEM121, TMEM121B, TMEM123, TMEM123-DT, TMEM125, TMEM126A, TMEM126B, TMEM127, TMEM128, TMEM129, TMEM130, TMEM131, TMEM131L, TMEM132A, TMEM132B, TMEM132D-AS1, TMEM132E, TMEM132E-DT, TMEM134,
TMEM135, TMEM138, TMEM140, TMEM141, TMEM143, TMEM144, TMEM145, TMEM147, TMEM147-AS1, TMEM14A, TMEM14B, TMEM14B-DT, TMEM14C, TMEM150A, TMEM150B, TMEM154, TMEM156, TMEM158, TMEM160, TMEM161A, TMEM161B, TMEM161B-DT, TMEM163, TMEM164, TMEM165,
TMEM167A, TMEM167B, TMEM167B-DT, TMEM168, TMEM169, TMEM17, TMEM170A, TMEM170B, TMEM171, TMEM175, TMEM176A, TMEM176B, TMEM177, TMEM178B, TMEM179, TMEM179B, TMEM18, TMEM18-DT, TMEM181, TMEM182, TMEM183A, TMEM183BP, TMEM184A, TMEM184B, TMEM184C,
TMEM185A, TMEM185B, TMEM186, TMEM187, TMEM190, TMEM191A, TMEM191B, TMEM191C, TMEM192, TMEM198, TMEM198B, TMEM200A, TMEM200B, TMEM201, TMEM203, TMEM204, TMEM205, TMEM208, TMEM209, TMEM212, TMEM213, TMEM214, TMEM215, TMEM216, TMEM217,
TMEM218, TMEM219, TMEM220, TMEM221, TMEM222, TMEM223, TMEM225B, TMEM229B, TMEM230, TMEM231, TMEM232, TMEM233, TMEM234, TMEM235, TMEM236, TMEM237, TMEM238, TMEM240, TMEM242, TMEM243, TMEM245, TMEM246-AS1, TMEM248, TMEM25, TMEM250,
TMEM253, TMEM254, TMEM255B, TMEM256, TMEM258, TMEM259, TMEM260, TMEM263, TMEM263-DT, TMEM265, TMEM266, TMEM267, TMEM268, TMEM269, TMEM271, TMEM272, TMEM274P, TMEM275, TMEM277P, TMEM278, TMEM30A-DT, TMEM30CP, TMEM33, TMEM35B, TMEM37,
TMEM38A, TMEM38B, TMEM39A, TMEM39B, TMEM40, TMEM41A, TMEM41B, TMEM42, TMEM43, TMEM44, TMEM45A, TMEM45B, TMEM47, TMEM50A, TMEM50B, TMEM51, TMEM51-AS1, TMEM52, TMEM53, TMEM54, TMEM59, TMEM59L, TMEM60, TMEM61, TMEM62,
TMEM63A, TMEM63B, TMEM63C, TMEM64, TMEM65, TMEM67, TMEM68, TMEM69, TMEM70, TMEM71, TMEM72-AS1, TMEM74, TMEM74B, TMEM79, TMEM80, TMEM82, TMEM86A, TMEM86B, TMEM87A, TMEM87B, TMEM8B, TMEM9, TMEM91, TMEM94, TMEM97,
TMEM97P1, TMEM98, TMEM9B, TMF1, TMIGD2, TMIGD3, TMLHE, TMOD1, TMOD2, TMOD3, TMOD4, TMPO, TMPO-AS1, TMPOP2, TMPPE, TMPRSS11F, TMPRSS13, TMPRSS15, TMPRSS4, TMPRSS5, TMPRSS7, TMPRSS9, TMSB10, TMSB15A, TMSB15B,
TMSB4X, TMSB4XP4, TMT1A, TMT1B, TMTC1, TMTC2, TMTC3, TMTC4, TMUB1, TMUB2, TMX1, TMX2, TMX2-CTNND1, TMX3, TMX4, TNC, TNF, TNFAIP1, TNFAIP2, TNFAIP3, TNFAIP8, TNFRSF10A, TNFRSF10A-DT, TNFRSF10B, TNFRSF10B-AS1,
TNFRSF10C, TNFRSF10D, TNFRSF11A, TNFRSF11B, TNFRSF12A, TNFRSF13B, TNFRSF13C, TNFRSF14, TNFRSF18, TNFRSF19, TNFRSF1A, TNFRSF1B, TNFRSF21, TNFRSF25, TNFRSF6B, TNFRSF8, TNFRSF9, TNFSF10, TNFSF11, TNFSF12, TNFSF12-TNFSF13, TNFSF13, TNFSF13B, TNFSF14, TNFSF18,
TNFSF8, TNFSF9, TNIK, TNIP1, TNIP2, TNK1, TNK2, TNKS, TNKS2, TNKS2-DT, TNNC2, TNNI2, TNNI3, TNNT1, TNNT2, TNPO1, TNPO2, TNPO3, TNRC18, TNRC6A, TNRC6B, TNRC6C, TNS1, TNS2, TNS2-AS1,
TNS3, TNS4, TNXB, TOB1, TOB1-AS1, TOB2, TOE1, TOGARAM1, TOGARAM2, TOLLIP, TOLLIP-DT, TOM1, TOM1L1, TOM1L2, TOMM20, TOMM20L, TOMM22, TOMM34, TOMM40, TOMM40L, TOMM5, TOMM6, TOMM7, TOMM70, TONSL,
TOP1, TOP1MT, TOP2A, TOP2B, TOP3A, TOP3B, TOP6BL, TOPBP1, TOPORS, TOR1A, TOR1AIP1, TOR1AIP2, TOR1B, TOR2A, TOR3A, TOR4A, TOX, TOX-DT, TOX2, TOX4, TP53, TP53AIP1, TP53BP1, TP53BP2, TP53I11,
TP53I13, TP53I3, TP53INP1, TP53INP2, TP53RK, TP53TG1, TP53TG5, TP63, TP73, TPBG, TPCN1, TPCN2, TPD52, TPD52L1, TPD52L2, TPD52L3, TPGS1, TPGS2, TPH2, TPI1, TPI1P2, TPK1, TPM1, TPM2, TPM3,
TPM3P9, TPM4, TPMT, TPO, TPP1, TPP2, TPPP, TPR, TPRA1, TPRG1, TPRG1L, TPRKB, TPRN, TPRXL, TPST1, TPST2, TPT1, TPTE2-AS1, TPTEP1, TPX2, TRA2A, TRA2B, TRABD, TRABD-AS1, TRABD2B,
TRAC, TRADD, TRAF1, TRAF2, TRAF3, TRAF3IP2, TRAF3IP2-AS1, TRAF3IP3, TRAF4, TRAF5, TRAF6, TRAF7, TRAFD1, TRAIP, TRAJ10, TRAJ18, TRAJ19, TRAJ31, TRAJ47, TRAJ49, TRAJ51, TRAJ61, TRAJ7, TRAK1, TRAK2,
TRAM1, TRAM2, TRAM2-AS1, TRANK1, TRAP1, TRAPPC1, TRAPPC10, TRAPPC11, TRAPPC12, TRAPPC13, TRAPPC14, TRAPPC2, TRAPPC2B, TRAPPC2L, TRAPPC3, TRAPPC4, TRAPPC5, TRAPPC6A, TRAPPC6B, TRAPPC8, TRAPPC9, TRAV12-1, TRAV12-2, TRAV13-1, TRAV13-2,
TRAV14DV4, TRAV2, TRAV29DV5, TRAV3, TRAV32, TRAV36DV7, TRAV38-2DV8, TRAV8-2, TRAV8-3, TRAV9-2, TRBJ2-7, TRBV12-1, TRBV12-2, TRBV13, TRBV2, TRBV22-1, TRBV23-1, TRBV8-1, TRCG1P, TRCR1, TRD-AS1, TRDD3, TRDJ1, TRDMT1, TRDV2,
TREML1, TREML2, TRERF1, TREX1, TREX2, TRG-AS1, TRGV1, TRGV2, TRGV3, TRGV5, TRGV7, TRGV8, TRH, TRHDE, TRIAP1, TRIB1, TRIB2, TRIB3, TRIDDENT, TRIM11, TRIM11-AS1, TRIM13, TRIM14, TRIM15, TRIM16,
TRIM16L, TRIM2, TRIM21, TRIM22, TRIM23, TRIM24, TRIM25, TRIM26, TRIM27, TRIM28, TRIM29, TRIM3, TRIM31, TRIM32, TRIM33, TRIM34, TRIM35, TRIM36, TRIM37, TRIM38, TRIM39, TRIM4, TRIM40, TRIM41, TRIM44,
TRIM45, TRIM46, TRIM47, TRIM5, TRIM51CP, TRIM52, TRIM56, TRIM58, TRIM59, TRIM59-IFT80, TRIM6, TRIM6-TRIM34, TRIM61, TRIM62, TRIM65, TRIM66, TRIM67, TRIM68, TRIM69, TRIM7, TRIM71, TRIM72, TRIM8, TRIM9, TRIO,
TRIOBP, TRIP10, TRIP11, TRIP12, TRIP13, TRIP4, TRIP6, TRIQK, TRIR, TRIT1, TRMO, TRMT1, TRMT10A, TRMT10B, TRMT10C, TRMT11, TRMT112, TRMT112P2, TRMT13, TRMT1L, TRMT2A, TRMT2B, TRMT44, TRMT5, TRMT6,
TRMT61A, TRMT61B, TRMT9B, TRMU, TRNAU1AP, TRNP1, TRNT1, TRO, TROAP, TRPA1, TRPC1, TRPC2, TRPC3, TRPC4AP, TRPC6, TRPC6P5, TRPM1, TRPM2, TRPM3, TRPM4, TRPM6, TRPM7, TRPM8, TRPS1, TRPT1,
TRPV2, TRPV3, TRPV4, TRPV5, TRRAP, TRUB1, TRUB2, TSACC, TSC1, TSC2, TSC22D1, TSC22D1-AS1, TSC22D2, TSC22D3, TSC22D4, TSEN15, TSEN2, TSEN34, TSEN54, TSFM, TSG101, TSGA10, TSGA10IP, TSHR, TSHZ1,
TSHZ2, TSHZ3, TSKU, TSKU-AS1, TSLIG1, TSLIG2, TSLIG3B, TSLIG3C, TSLP, TSN, TSNARE1, TSNAX, TSNAX-DISC1, TSNAX-DT, TSNAXIP1, TSPAN1, TSPAN10, TSPAN11, TSPAN12, TSPAN13, TSPAN14, TSPAN15, TSPAN17, TSPAN18, TSPAN19,
TSPAN3, TSPAN31, TSPAN32, TSPAN33, TSPAN4, TSPAN5, TSPAN6, TSPAN7, TSPAN8, TSPAN9, TSPEAR-AS1, TSPO, TSPOAP1, TSPOAP1-AS1, TSPY26P, TSPYL1, TSPYL2, TSPYL4, TSPYL5, TSR1, TSR2, TSR3, TSSC4, TSSK3, TSSK6,
TST, TSTD1, TSTD2, TSTD3, TTBK1, TTBK2, TTC1, TTC12, TTC12-DT, TTC13, TTC14, TTC14-DT, TTC16, TTC17, TTC19, TTC21A, TTC21B, TTC22, TTC23, TTC23-AS1, TTC23L, TTC23L-AS1, TTC24, TTC27, TTC28,
TTC28-AS1, TTC29, TTC3, TTC31, TTC32, TTC33, TTC34, TTC36-AS1, TTC38, TTC39A, TTC39A-AS1, TTC39B, TTC39C, TTC4, TTC41P, TTC5, TTC6, TTC7A, TTC7B, TTC8, TTC9, TTC9-DT, TTC9B, TTC9C, TTF1,
TTF2, TTI1, TTI2, TTK, TTL, TTLL1, TTLL10, TTLL10-AS1, TTLL11, TTLL11-IT1, TTLL12, TTLL13, TTLL3, TTLL4, TTLL5, TTLL6, TTLL7, TTLL9, TTPA, TTPAL, TTTY14, TTYH1, TTYH2, TTYH3, TUB,
TUBA1A, TUBA1B, TUBA1C, TUBA3C, TUBA3FP, TUBA4A, TUBA4B, TUBA8, TUBAL3, TUBB, TUBB2A, TUBB2B, TUBB3, TUBB4A, TUBB4B, TUBB6, TUBB8, TUBB8P1, TUBB8P6, TUBD1, TUBE1, TUBG1, TUBG2, TUBGCP2, TUBGCP3,
TUBGCP4, TUBGCP5, TUBGCP6, TUFM, TUFT1, TUG1, TULP1, TULP3, TULP4, TUNAR, TUSC1, TUSC2, TUSC3, TUT1, TUT4, TUT7, TVP23A, TVP23B, TVP23C, TVP23C-CDRT4, TWF1, TWF2, TWF2-DT, TWIST1, TWIST2,
TWNK, TWSG1, TWSG1-DT, TXK, TXLNA, TXLNB, TXLNG, TXLNGY, TXN, TXN2, TXNDC11, TXNDC12, TXNDC15, TXNDC16, TXNDC17, TXNDC5, TXNDC9, TXNIP, TXNL1, TXNL4A, TXNL4B, TXNRD1, TXNRD2, TXNRD3, TYK2,
TYMP, TYMS, TYRO3, TYROBP, TYSND1, TYW1, TYW1B, TYW2, TYW3, TYW5, TZMP1, U2AF1, U2AF1L4, U2AF2, U2SURP, U2SURP-AS1, U47924.1, U47924.2, U62631.1, U73169.1, U91324.1, U95743.1, UACA, UAP1, UAP1L1,
UBA1, UBA2, UBA3, UBA5, UBA52, UBA6, UBA6-DT, UBA7, UBAC1, UBAC2, UBAC2-AS1, UBALD1, UBALD2, UBAP1, UBAP1L, UBAP2, UBAP2L, UBASH3A, UBASH3B, UBB, UBC, UBE2A, UBE2B, UBE2C, UBE2D1,
UBE2D2, UBE2D3, UBE2D4, UBE2E1, UBE2E2, UBE2E2-DT, UBE2E3, UBE2F, UBE2F-SCLY, UBE2G1, UBE2G2, UBE2H, UBE2I, UBE2J1, UBE2J2, UBE2K, UBE2L3, UBE2L5, UBE2L6, UBE2M, UBE2N, UBE2O, UBE2Q1, UBE2Q2, UBE2Q2P1,
UBE2Q2P2, UBE2QL1, UBE2R2, UBE2S, UBE2T, UBE2V1, UBE2V1P4, UBE2V1P7, UBE2V2, UBE2W, UBE2Z, UBE3A, UBE3B, UBE3C, UBE3D, UBE4A, UBE4B, UBFD1, UBIAD1, UBL3, UBL4A, UBL5, UBL7, UBL7-DT, UBN1,
UBN2, UBOX5, UBP1, UBQLN1, UBQLN1-AS1, UBQLN2, UBQLN3, UBQLN4, UBR1, UBR2, UBR3, UBR4, UBR5, UBR7, UBTD1, UBTD2, UBTF, UBXN1, UBXN10, UBXN10-AS1, UBXN11, UBXN2A, UBXN2B, UBXN4, UBXN6,
UBXN7, UBXN8, UCA1, UCHL1, UCHL1-DT, UCHL3, UCHL5, UCK1, UCK2, UCKL1, UCP1, UCP2, UEVLD, UFC1, UFD1, UFD1-AS1, UFL1, UFM1, UFSP1, UFSP2, UGCG, UGDH, UGDH-AS1, UGGT1, UGGT2,
UGP2, UGT1A10, UGT1A9, UGT2A3, UGT8, UHMK1, UHRF1, UHRF2, UICLM, UIMC1, ULBP1, ULBP2, ULBP3, ULK1, ULK2, ULK3, ULK4, UMAD1, UMODL1, UMPS, UNC119, UNC119B, UNC13A, UNC13B, UNC13D,
UNC45A, UNC50, UNC5A, UNC5B, UNC5C, UNC5D, UNC79, UNC80, UNC93B1, UNCX, UNG, UNK, UNKL, UNKL-AS1, UPB1, UPF1, UPF2, UPF3A, UPF3B, UPK1A, UPK2, UPK3A, UPP1, UPP2, UPRT,
UQCC1, UQCC2, UQCC3, UQCC4, UQCC5, UQCC6, UQCR10, UQCR11, UQCRB, UQCRBP2, UQCRC1, UQCRC2, UQCRFS1-DT, UQCRH, UQCRQ, URAHP, URB1, URB2, URGCP, URGCP-MRPS24, URI1, URM1, UROD, UROS, USB1,
USE1, USF1, USF2, USF3, USH1G, USHBP1, USO1, USP1, USP10, USP11, USP12, USP13, USP14, USP15, USP16, USP19, USP2, USP2-AS1, USP20, USP21, USP22, USP24, USP25, USP27X, USP27X-DT,
USP28, USP3, USP3-AS1, USP30, USP31, USP32, USP33, USP34, USP34-DT, USP35, USP36, USP37, USP38, USP38-DT, USP39, USP4, USP40, USP42, USP43, USP44, USP45, USP46, USP46-DT, USP47, USP48,
USP49, USP5, USP50, USP51, USP53, USP54, USP6, USP6NL, USP6NL-AS1, USP7, USP7-AS1, USP7P1, USP8, USP9X, USPL1, UST, UTP11, UTP14A, UTP15, UTP18, UTP20, UTP23, UTP25, UTP3, UTP4,
UTP6, UTRN, UTS2B, UTY, UVRAG, UVSSA, UXS1, UXT, UXT-AS1, VAC14, VAMP1, VAMP2, VAMP3, VAMP4, VAMP5, VAMP7, VAMP8, VANGL1, VANGL2, VAPA, VAPB, VARS1, VARS2, VASH1, VASH2,
VASN, VASP, VAT1, Vault-3, VAV1, VAV2, VAV3, VAV3-AS1, VAX1, VAX2, VBP1, VCF1, VCF2, VCL, VCP, VCPIP1, VCPKMT, VDAC1, VDAC1P13, VDAC2, VDAC3, VDR, VEGFA, VEGFB, VEGFC,
VEPH1, VESTAR, VEZF1, VEZT, VGF, VGLL1, VGLL2, VGLL3, VGLL4, VHL, VIL1, VILL, VIM, VIM-AS1, VIPAS39, VIPR1, VIPR2, VIRMA, VIRMA-DT, VKORC1, VKORC1L1, VLDLR, VLDLR-AS1, VMA12, VMA21,
VMA22, VMAC, VMO1, VMP1, VN1R12P, VN1R28P, VN1R38P, VNN2, VOPP1, VPREB3, VPS11, VPS13A, VPS13A-AS1, VPS13B, VPS13B-DT, VPS13C, VPS13D, VPS16, VPS18, VPS25, VPS26A, VPS26B, VPS26BP1, VPS26C, VPS28,
VPS29, VPS33A, VPS33B, VPS33B-DT, VPS35, VPS35L, VPS36, VPS37A, VPS37B, VPS37C, VPS37D, VPS39, VPS41, VPS45, VPS4A, VPS4B, VPS50, VPS51, VPS52, VPS53, VPS54, VPS72, VPS8, VPS9D1, VPS9D1-AS1,
VRK1, VRK2, VRK3, VRTN, VSIG1, VSIG10, VSIG10L, VSIR, VSNL1, VSTM2A, VSTM2B, VSTM2B-DT, VSTM2L, VSTM5, VSX1, VSX2, VTA1, VTCN1, VTI1A, VTI1B, VTN, VTRNA1-1, VTRNA1-2, VTRNA1-3, VTRNA2-1,
VWA1, VWA3B, VWA5A, VWA5B2, VWA7, VWA8, VWA8-AS1, VWC2, VWCE, VWDE, VXN, WAC, WAPL, WAPL-DT, WARS1, WARS2, WARS2-AS1, WAS, WASF1, WASF2, WASF3, WASH3P, WASHC2A, WASHC2C, WASHC2FP,
WASHC3, WASHC4, WASHC5, WASL, WASL-DT, WBP1, WBP11, WBP2, WBP2NL, WBP4, WDCP, WDFY1, WDFY2, WDFY3, WDFY3-AS2, WDFY4, WDHD1, WDPCP, WDR1, WDR11, WDR11-DT, WDR12, WDR13, WDR17, WDR18,
WDR19, WDR20, WDR24, WDR25, WDR26, WDR27, WDR3, WDR31, WDR33, WDR35, WDR35-DT, WDR36, WDR37, WDR38, WDR4, WDR41, WDR43, WDR44, WDR45, WDR45B, WDR46, WDR47, WDR48, WDR5, WDR53,
WDR54, WDR55, WDR59, WDR5B, WDR5B-DT, WDR6, WDR62, WDR64, WDR7, WDR70, WDR73, WDR74, WDR75, WDR76, WDR77, WDR81, WDR82, WDR83, WDR83OS, WDR86, WDR86-AS1, WDR87, WDR88, WDR89, WDR90,
WDR91, WDR93, WDR97, WDSUB1, WDTC1, WEE1, WEE2-AS1, WFDC2, WFDC3, WFS1, WHAMM, WHR1, WHRN, WHSC1L2P, WIF1, WIPF1, WIPF2, WIPF3, WIPI1, WIPI2, WIZ, WLS, WNK1, WNK2, WNK3,
WNK4, WNT1, WNT10A, WNT10B, WNT11, WNT2B, WNT3, WNT3A, WNT5A, WNT5A-AS1, WNT5B, WNT6, WNT7B, WNT9A, WNT9B, WRAP53, WRAP73, WRN, WRNIP1, WSB1, WSB2, WSCD2, WT1, WT1-AS, WTAP,
WTIP, WWC1, WWC2, WWC2-AS1, WWC2-AS2, WWC3, WWOX, WWP1, WWP1-AS1, WWP2, WWTR1, WWTR1-AS1, XAB2, XAF1, XBP1, XDH, XIAP, XIRP2, XIST, XKR4, XKR4-AS1, XKR5, XKR6, XKR7, XKR8,
XKR9, XNDC1N, XPA, XPC, XPNPEP1, XPNPEP2, XPNPEP3, XPO1, XPO4, XPO5, XPO6, XPO7, XPOT, XPOTP1, XPR1, XRCC1, XRCC2, XRCC3, XRCC4, XRCC5, XRCC6, XRCC6P2, XRN1, XRN2, XRRA1,
XTBD1, XXYLT1, XXYLT1-AS1, XXYLT1-AS2, XYLB, XYLT1, XYLT2, YAE1, YAE1-DT, YAF2, YAP1, YAP1-DT, YARS1, YARS2, YBEY, YBX1, YBX1P4, YBX1P7, YBX2, YBX3, YDJC, YEATS2, YEATS4, YES1, YIF1A,
YIF1B, YIPF1, YIPF2, YIPF3, YIPF4, YIPF5, YIPF6, YIPF7, YJEFN3, YJU2, YJU2B, YKT6, YLPM1, YME1L1, YOD1, YPEL1, YPEL2, YPEL3, YPEL3-DT, YPEL4, YPEL5, YRDC, YTHDC1, YTHDC2, YTHDF1,
YTHDF2, YTHDF3, YWHAB, YWHAE, YWHAEP7, YWHAG, YWHAH, YWHAH-AS1, YWHAQ, YWHAZ, YY1, YY1AP1, Y_RNA, Z69733.1, Z82185.1, Z82214.1, Z82244.2, Z93241.1, Z93930.2, Z93930.3, Z94721.1, Z95114.4, Z97205.2, Z97353.2, Z97652.1,
Z97653.1, Z98752.4, Z98884.1, Z99572.1, Z99774.1, Z99916.1, Z99943.1, ZACN, ZAP70, ZAR1, ZAR1L, ZBBX, ZBED1, ZBED11, ZBED3, ZBED3-AS1, ZBED4, ZBED5, ZBED5-AS1, ZBED6, ZBED8, ZBED8L, ZBP1, ZBTB1, ZBTB10,
ZBTB11, ZBTB11-AS1, ZBTB12, ZBTB14, ZBTB16, ZBTB17, ZBTB18, ZBTB2, ZBTB20, ZBTB20-AS4, ZBTB21, ZBTB22, ZBTB24, ZBTB25, ZBTB26, ZBTB3, ZBTB32, ZBTB33, ZBTB34, ZBTB35, ZBTB37, ZBTB38, ZBTB39, ZBTB4, ZBTB40,
ZBTB41, ZBTB42, ZBTB43, ZBTB44, ZBTB44-DT, ZBTB45, ZBTB46, ZBTB47, ZBTB48, ZBTB49, ZBTB5, ZBTB6, ZBTB7A, ZBTB7B, ZBTB7C, ZBTB8A, ZBTB9, ZC2HC1A, ZC2HC1C, ZC3H10, ZC3H11A, ZC3H12A, ZC3H12C, ZC3H12D, ZC3H13,
ZC3H14, ZC3H15, ZC3H18, ZC3H3, ZC3H4, ZC3H6, ZC3H7A, ZC3H7B, ZC3H8, ZC3HAV1, ZC3HAV1L, ZC3HC1, ZC4H2, ZCCHC10, ZCCHC14, ZCCHC17, ZCCHC18, ZCCHC2, ZCCHC24, ZCCHC4, ZCCHC7, ZCCHC8, ZCCHC9, ZCRB1, ZCWPW1,
ZCWPW2, ZDHHC1, ZDHHC11, ZDHHC11B, ZDHHC12, ZDHHC13, ZDHHC14, ZDHHC15, ZDHHC16, ZDHHC17, ZDHHC18, ZDHHC1P1, ZDHHC2, ZDHHC20, ZDHHC21, ZDHHC22, ZDHHC23, ZDHHC24, ZDHHC3, ZDHHC4, ZDHHC5, ZDHHC6, ZDHHC7, ZDHHC8, ZDHHC8BP,
ZDHHC9, ZEB1, ZEB1-AS1, ZEB2, ZEB2-AS1, ZER1, ZFAND1, ZFAND2A, ZFAND2A-DT, ZFAND2B, ZFAND3, ZFAND3-DT, ZFAND4, ZFAND5, ZFAND6, ZFAS1, ZFAT, ZFC3H1, ZFHX2, ZFHX3, ZFHX3-AS1, ZFHX4, ZFHX4-AS1, ZFP1, ZFP14,
ZFP2, ZFP28, ZFP28-DT, ZFP3, ZFP3-DT, ZFP30, ZFP36, ZFP36L1, ZFP36L2, ZFP37, ZFP41, ZFP62, ZFP64, ZFP69, ZFP69B, ZFP82, ZFP90, ZFP91, ZFPL1, ZFPM1, ZFPM2, ZFR, ZFR2, ZFTA, ZFTRAF1,
ZFX, ZFX-AS1, ZFY, ZFYVE1, ZFYVE16, ZFYVE19, ZFYVE21, ZFYVE26, ZFYVE27, ZFYVE28, ZFYVE9, ZG16B, ZGLP1, ZGPAT, ZGRF1, ZHX1, ZHX1-C8orf76, ZHX2, ZHX3, ZIC1, ZIC2, ZIC4, ZIC5, ZIK1, ZIM2,
ZIM2-AS1, ZKSCAN1, ZKSCAN2, ZKSCAN2-DT, ZKSCAN3, ZKSCAN4, ZKSCAN5, ZKSCAN7, ZKSCAN8, ZMAT1, ZMAT2, ZMAT3, ZMAT5, ZMIZ1, ZMIZ1-AS1, ZMIZ2, ZMPSTE24, ZMYM1, ZMYM2, ZMYM3, ZMYM4, ZMYM5, ZMYM6, ZMYND10, ZMYND11,
ZMYND12, ZMYND15, ZMYND19, ZMYND8, ZNF10, ZNF100, ZNF101, ZNF106, ZNF107, ZNF112, ZNF114, ZNF12, ZNF121, ZNF132, ZNF133, ZNF134, ZNF135, ZNF136, ZNF138, ZNF14, ZNF140, ZNF141, ZNF142, ZNF143, ZNF143-AS1,
ZNF146, ZNF148, ZNF155, ZNF16, ZNF160, ZNF165, ZNF169, ZNF17, ZNF174, ZNF175, ZNF177, ZNF18, ZNF180, ZNF181, ZNF182, ZNF184, ZNF185, ZNF189, ZNF19, ZNF195, ZNF2, ZNF20, ZNF200, ZNF202, ZNF205,
ZNF207, ZNF208, ZNF211, ZNF212, ZNF213, ZNF213-AS1, ZNF214, ZNF215, ZNF217, ZNF219, ZNF22-AS1, ZNF221, ZNF222, ZNF223, ZNF224, ZNF225, ZNF225-AS1, ZNF226, ZNF227, ZNF229, ZNF23, ZNF230, ZNF230-DT, ZNF232, ZNF232-AS1,
ZNF233, ZNF234, ZNF235, ZNF236, ZNF236-DT, ZNF239, ZNF24, ZNF248, ZNF25, ZNF25-DT, ZNF250, ZNF251, ZNF252P, ZNF252P-AS1, ZNF253, ZNF254, ZNF256, ZNF257, ZNF26, ZNF260, ZNF263, ZNF264, ZNF266, ZNF267, ZNF268,
ZNF271P, ZNF273, ZNF274, ZNF276, ZNF277, ZNF28, ZNF280A, ZNF280B, ZNF280C, ZNF280D, ZNF281, ZNF282, ZNF283, ZNF284, ZNF285, ZNF286A, ZNF286B, ZNF287, ZNF292, ZNF295-AS1, ZNF296, ZNF3, ZNF30, ZNF300, ZNF300P1,
ZNF302, ZNF304, ZNF311, ZNF316, ZNF317, ZNF318, ZNF319, ZNF32, ZNF320, ZNF321P, ZNF322, ZNF324, ZNF324B, ZNF326, ZNF329, ZNF331, ZNF333, ZNF334, ZNF335, ZNF337, ZNF337-AS1, ZNF33A, ZNF33B, ZNF34, ZNF341,
ZNF341-AS1, ZNF343, ZNF345, ZNF346, ZNF347, ZNF35, ZNF350, ZNF350-AS1, ZNF354A, ZNF354B, ZNF354C, ZNF358, ZNF362, ZNF365, ZNF366, ZNF367, ZNF37A, ZNF37BP, ZNF382, ZNF383, ZNF384, ZNF385A, ZNF385D, ZNF385D-AS1, ZNF385D-AS2,
ZNF391, ZNF394, ZNF395, ZNF396, ZNF397, ZNF398, ZNF407, ZNF407-AS1, ZNF408, ZNF41, ZNF410, ZNF414, ZNF415, ZNF416, ZNF417, ZNF418, ZNF419, ZNF420, ZNF423, ZNF425, ZNF426, ZNF426-DT, ZNF428, ZNF429, ZNF43,
ZNF430, ZNF431, ZNF432, ZNF433, ZNF433-AS1, ZNF436, ZNF436-AS1, ZNF438, ZNF439, ZNF44, ZNF440, ZNF441, ZNF442, ZNF443, ZNF444, ZNF445, ZNF446, ZNF449, ZNF45, ZNF451, ZNF460, ZNF460-AS1, ZNF461, ZNF462, ZNF467,
ZNF468, ZNF470, ZNF470-DT, ZNF471, ZNF473, ZNF473-AS1, ZNF473CR, ZNF474, ZNF475, ZNF48, ZNF480, ZNF484, ZNF485, ZNF486, ZNF487, ZNF488, ZNF490, ZNF491, ZNF492, ZNF493, ZNF496, ZNF497, ZNF500, ZNF501, ZNF502,
ZNF503, ZNF503-AS1, ZNF503-AS2, ZNF506, ZNF507, ZNF510, ZNF511, ZNF511-PRAP1, ZNF512, ZNF512B, ZNF513, ZNF514, ZNF516, ZNF516-AS1, ZNF516-DT, ZNF517, ZNF518A, ZNF518B, ZNF519, ZNF521, ZNF524, ZNF525, ZNF526, ZNF527, ZNF528,
ZNF528-AS1, ZNF529, ZNF529-AS1, ZNF530, ZNF532, ZNF534, ZNF536, ZNF540, ZNF543, ZNF544, ZNF546, ZNF547, ZNF548, ZNF549, ZNF550, ZNF551, ZNF552, ZNF554, ZNF555, ZNF556, ZNF557, ZNF558, ZNF559, ZNF559-ZNF177, ZNF561,
ZNF561-AS1, ZNF562, ZNF563, ZNF564, ZNF565, ZNF566, ZNF566-AS1, ZNF567, ZNF568, ZNF569, ZNF56P, ZNF57, ZNF570, ZNF571, ZNF571-AS1, ZNF572, ZNF573, ZNF574, ZNF575, ZNF576, ZNF577, ZNF578, ZNF579, ZNF580, ZNF581,
ZNF582, ZNF582-DT, ZNF583, ZNF584, ZNF585A, ZNF585B, ZNF586, ZNF587, ZNF587B, ZNF589, ZNF592, ZNF593, ZNF594, ZNF594-DT, ZNF595, ZNF596, ZNF597, ZNF598, ZNF599, ZNF600, ZNF605, ZNF606, ZNF606-AS1, ZNF607, ZNF608,
ZNF609, ZNF610, ZNF611, ZNF613, ZNF614, ZNF615, ZNF616, ZNF618, ZNF619, ZNF620, ZNF621, ZNF622, ZNF623, ZNF624, ZNF625, ZNF626, ZNF627, ZNF628, ZNF629, ZNF630, ZNF638, ZNF639, ZNF641, ZNF644, ZNF646,
ZNF649, ZNF649-AS1, ZNF652, ZNF652-AS1, ZNF653, ZNF654, ZNF655, ZNF658, ZNF66, ZNF660, ZNF664, ZNF665, ZNF667, ZNF667-AS1, ZNF668, ZNF669, ZNF670, ZNF670-ZNF695, ZNF671, ZNF672, ZNF674, ZNF674-AS1, ZNF675, ZNF677, ZNF678,
ZNF680, ZNF681, ZNF682, ZNF684, ZNF687, ZNF687-AS1, ZNF688, ZNF689, ZNF69, ZNF691, ZNF691-DT, ZNF692, ZNF692-DT, ZNF695, ZNF696, ZNF697, ZNF699, ZNF7, ZNF70, ZNF700, ZNF701, ZNF702P, ZNF703, ZNF704, ZNF705A,
ZNF706, ZNF708, ZNF709, ZNF71, ZNF710, ZNF711, ZNF713, ZNF714, ZNF716, ZNF717, ZNF718, ZNF721, ZNF724, ZNF726, ZNF728, ZNF730, ZNF736, ZNF737, ZNF738, ZNF74, ZNF740, ZNF746, ZNF747, ZNF747-DT, ZNF749,
ZNF75A, ZNF75D, ZNF76, ZNF761, ZNF763, ZNF764, ZNF765, ZNF766, ZNF767P, ZNF768, ZNF77, ZNF770, ZNF771, ZNF772, ZNF773, ZNF774, ZNF775, ZNF776, ZNF777, ZNF778, ZNF778-DT, ZNF780A, ZNF780B, ZNF781, ZNF782,
ZNF783, ZNF784, ZNF785, ZNF786, ZNF787, ZNF789, ZNF79, ZNF790, ZNF790-AS1, ZNF791, ZNF792, ZNF793, ZNF793-AS1, ZNF799, ZNF8, ZNF8-DT, ZNF8-ERVK3-1, ZNF800, ZNF805, ZNF808, ZNF81, ZNF813, ZNF814, ZNF816, ZNF816-ZNF321P,
ZNF818P, ZNF821, ZNF823, ZNF827, ZNF829, ZNF83, ZNF830, ZNF833P, ZNF835, ZNF836, ZNF837, ZNF839, ZNF84, ZNF84-DT, ZNF841, ZNF843, ZNF844, ZNF845, ZNF85, ZNF850, ZNF850-DT, ZNF852, ZNF853, ZNF860, ZNF862,
ZNF865, ZNF875, ZNF878, ZNF879, ZNF880, ZNF888, ZNF890P, ZNF891, ZNF892, ZNF91, ZNF92, ZNF93, ZNF98, ZNFX1, ZNG1A, ZNG1B, ZNG1E, ZNHIT1, ZNHIT2, ZNHIT3, ZNHIT6, ZNRD2, ZNRF1, ZNRF2, ZNRF3,
ZP3, ZPBP, ZPBP2, ZPLD2P, ZPR1, ZRANB2, ZRANB2-DT, ZRANB3, ZRSR2, ZSCAN10, ZSCAN12, ZSCAN16, ZSCAN16-AS1, ZSCAN18, ZSCAN2, ZSCAN20, ZSCAN21, ZSCAN22, ZSCAN23, ZSCAN25, ZSCAN26, ZSCAN29, ZSCAN30, ZSCAN31, ZSCAN32,
ZSCAN5A, ZSCAN5A-AS1, ZSCAN9, ZSWIM1, ZSWIM2, ZSWIM3, ZSWIM4, ZSWIM5, ZSWIM6, ZSWIM7, ZSWIM8, ZSWIM9, ZUP1, ZW10, ZWILCH, ZWINT, ZXDC, ZYG11A, ZYG11B, ZYX, ZZEF1, ZZZ3
